Paramyotonia Congenita (disorder)
Homo sapiens, Enrichr library DisGeNET

Set type: genes associated with a disease
Resource: https://www.disgenet.org

Genes (13):
BAK1 BAX BCL2L1 BRAF CLCN1 CRKL EPHA3 FN1 IDS KCNE3 SCN4A TGFB1 TP53BP1
